# cap-dependent translational initiation

Organism: Canis lupus familiaris
Source: Gene Ontology annotations
Aspect: biological process
Evidence codes: IEA electronic annotation

The process where the cap structure, composed of a 7- methylguanosine (m7G) group and associated cap-binding proteins, located at the 5' end of an mRNA molecule, which serves as a molecular tag that marks the spot where the 40S ribosomal subunit, is recruited and will then scan in a 5' to 3' direction until an AUG codon is encountered in an appropriate sequence context to initiate mRNA translation.

Genes annotated directly (3):
- EIF3D (eukaryotic translation initiation factor 3 subunit D): involved in, IEA
- MIF4GD (MIF4G domain containing): involved in, IEA
- SLBP (stem-loop histone mRNA binding protein): involved in, IEA

Identifier: GO:0002191
Parent terms: is a cytoplasmic translational initiation
